# neuroinflammatory response (GO:0150076)

Organism: Rattus norvegicus
Source: miEAA, GO Annotations indirect mature

microRNAs (1):
rno-miR-30a-5p
